Organism: Saccharomyces cerevisiae
Source: YeastEnrichr library GO Biological Process 2018
Set type: genes annotated to a Gene Ontology biological process

Genes (24):
APC5, APC9, CDC26, DOC1, HAT2, HHF1, HHF2, HHT1, HHT2, HTA1, HTA2, HTB1, HTB2, NHP6A, POB3, RSP5, SIR2, SPT16, TOP1, TOP2, UBC7, ULS1, YKU70, YKU80

Gene list: chromatin assembly or disassembly (GO:0006333)
